Retinoic acid receptor (RAR)
Therapeutic Target Database, successful target

Synonyms: Retinoic acid receptor

Drugs by highest clinical status
Approved: Isotretinoin (agonist); Adapalene (binder); Tretinoin (binder); Vitamin A (binder)
Phase 3: Peretinoin (modulator); 13-cis-retinoic acid (modulator); Fenretinide (modulator); Velac Gel (inhibitor)
Phase 2: Amsilarotene (antagonist)
Discontinued in Preregistration: LAS-41001 (modulator)
Discontinued in Phase 3: IRX-4310 (antagonist)
Discontinued in Phase 2: LG-1550 (modulator); BMY-30123 (modulator)
Terminated: MX-781 (modulator)
